# smooth muscle contraction

Organism: Homo sapiens
Source: Harmonizome dataset GO Biological Process Annotations 2025
Set type: biological process
Association: gene-biological process associations from curated gene annotations
Measurement: association by literature curation

A process in which force is generated within smooth muscle tissue, resulting in a change in muscle geometry. Force generation involves a chemo-mechanical energy conversion step that is carried out by the actin/myosin complex activity, which generates force through ATP hydrolysis. Smooth muscle differs from striated muscle in the much higher actin/myosin ratio, the absence of conspicuous sarcomeres and the ability to contract to a much smaller fraction of its resting length. (Gene Ontology, GO_0006939)

Genes (15):
ADRA1A, APBB1, APBB2, BDKRB2, CHRNB2, EDNRA, MYH11, MYLK, NMUR1, PIK3C2A, ROCK1, ROCK2, SLC8A1, SMTN, TPCN2

Link: http://amigo.geneontology.org/amigo/term/GO:0006939
